GO term: alpha-L-arabinofuranosidase activity
Species: Rattus norvegicus
Database: Gene Ontology annotations
Description: Catalysis of the hydrolysis of terminal non-reducing alpha-L-arabinofuranoside residues in alpha-L-arabinosides.
Identifier: GO:0046556
Synonyms: polysaccharide alpha-L-arabinofuranosidase activity
Parent terms: is a hydrolase activity, hydrolyzing O-glycosyl compounds
Aspect: molecular function
Evidence codes: IEA electronic annotation

Genes annotated directly (2):
- Otog (otogelin): enables, IEA
- Otogl (otogelin-like): enables, IEA
